Organism: Mus musculus
Source: Mouse Genome Informatics, Mammalian Phenotype annotations of single-gene genotypes

Genes whose perturbation gives this phenotype (1):
- Pdgfa (platelet derived growth factor, alpha): Pdgfa<tm1Cbet>/Pdgfa<tm1Cbet> PMID:8681381

Phenotype: pneumothorax
free air or gas is present in the pleural cavity
Identifier: MP:0010822
Parent terms: is a abnormal respiratory system physiology
